GO term: P-TEFb-cap methyltransferase complex
Species: Candida dubliniensis CD36
Database: Gene Ontology annotations
Description: A protein complex that is formed by the association of positive transcription elongation factor complex b (P-TEFb) with the mRNA capping methyltransferase.
Identifier: GO:0070693
Parent terms: is a nuclear protein-containing complex
Aspect: cellular component
Evidence codes: IEA electronic annotation

Genes annotated directly (1):
- ABD1 (mRNA (guanine-N7)-methyltransferase): part of, IEA
